Organism: Homo sapiens
Source: Alliance of Genome Resources disease annotations
Evidence codes: IAGP association of genotype and phenotype; IEA electronic annotation

Associated genes (3):
- CAV3 (caveolin 3): implicated, IAGP
- MYH6 (myosin heavy chain 6): implicated via orthology, IEA based on Myh6 (Mmu)
- MYH7 (myosin heavy chain 7): implicated, IAGP

Disease: hypertrophic cardiomyopathy 1
A familial hypertrophic cardiomyopathy that has material basis in heterozygous mutation in the MYH7 gene on chromosome 14q12.
Identifier: DOID:0110307
Synonyms: ASH; asymmetric septal hypertrophy; cardiomyopathy, familial hypertrophic 1; CARDIOMYOPATHY, HYPERTROPHIC, MIDVENTRICULAR, DIGENIC; CMH; CMH1
Parent terms: is a familial hypertrophic cardiomyopathy
